# benzyl isothiocyanate

Organism: Homo sapiens
Source: DSigDB
Evidence: ChEMBL activity

Targets (2):
- CYP3A4 (cytochrome P450 family 3 subfamily A member 4): Potency 25118.9 nM
- ALDH1A1 (aldehyde dehydrogenase 1 family member A1): Potency 2818.4 nM
